Organism: Homo sapiens
Source: UniBind robust binding sites (part 7 of 10)
Method: ChIP-seq peaks with a well-placed motif match, within 1000 bases of a transcription start site; from most of the collection's experiments

Genes with a site, most supported first, continued:
ANO6, RPAP3, ENSG00000257433, SLC48A1, ENSG00000257488, PRKAG1, KMT2D, AC125611.3, PRPF40B, COX14, AC074032.1, AC008147.1, ENSG00000289695, ENSG00000271596, KRT73, ENSG00000273049, PDE1B, OR6C70, STAT2, AC025165.4, ENSG00000258336, RPS3P6, AC025576.1, KICS2, ENSG00000243024,
ENSG00000255866, ENSG00000256678, ENSG00000289595, AC020656.1, YEATS4, ENSG00000258052, THAP2, RN7SL734P, RPL6P25, KITLG, ENSG00000257725, ENSG00000258125, LINC02404, AC012464.2, ENSG00000289476, AC007513.1, ENSG00000225185, ARL1, SPIC, NT5DC3, ENSG00000257327, NUAK1, CRY1, AC078929.1, AC126177.3,
LINC01498, SSH1, USP30, MYO1H, ENSG00000257767, ENSG00000257624, AC073575.1, RPL36P15, AC087863.2, TRIAP1, GATC, SRSF9, POP5, KDM2B, ENSG00000256742, DENR, HIP1R, SNRNP35, DDX55, GTF2H3, EIF2B1, TCTN2, LINC02826, ENSG00000249345, LINC02418,
AC055717.2, ADGRD1, BNIP3P7, TPTE2-AS1, C1QTNF9, LOC105370122, AL160035.1, ENSG00000231894, RNY1P4, SERTM1, KBTBD7, NAA16, VWA8, VWA8-AS1, ENSG00000280060, ENSG00000235285, TSC22D1, SNORA31B, ESD, LINC00562, SUCLA2-AS1, ENSG00000223724, CAB39L, AL158195.1, NEK5,
ENSG00000237092, AL442636.1, LINC00374, LINC00434, PCDH20, LINC00383, DACH1, OBI1-AS1, ENSG00000271395, ENSG00000234267, MBNL2, AL442067.1, AL445223.1, TMTC4, SLC10A2, IRS2, AL162497.1, COL4A2-AS1, AL136221.1, PARP2, AL355075.4, RPPH1, SALL2, TRAV12-2, TRAV36DV7,
ENSG00000258457, ACIN1, AL139023.1, SRP54, ENSG00000257720, ENSG00000258690, MIPOL1, ENSG00000200385, ENSG00000258487, FSCB, LOC105370473, KLHDC2, ERO1A, PSMC6, AL352979.2, AL365295.2, BMP4, AL158801.3, ATG14, ACTR10, TIMM9, KIAA0586, LOC124900352, PPP2R5E, ENSG00000261242,
ENSG00000270912, ESR2, AL161756.1, AL161756.3, HSPA2, AL139022.2, ENSG00000269945, ENSG00000259109, PAPLN, LINC02274, ENSG00000271423, NRXN3-AS2, AC009396.1, AL136040.2, AL135818.1, ENSG00000258446, PPP4R3A, AL133240.1, PRIMA1, SYNE3, SLC25A47, SNORD114-1, SNORD114-28, SNORD114-27, LOC100128373,
ENSG00000289862, ENSG00000259515, NUDT14, ENSG00000257622, IGHVII-22-1, ENSG00000224078, ENSG00000258965, AC127502.2, MTMR10, ANP32AP1, AC021351.1, TMCO5A, FSIP1, LOC105370941, HAUS2, LRRC57, ENSG00000285942, FRMD5, SHF, AC051619.8, MYEF2, DUT, CYP19A1, AC026770.1, RNU6-90P,
ENSG00000259709, MIR628, ALDH1A2, ENSG00000259353, ENSG00000259738, ICE2, RORA-AS1, TLN2-AS2, TPM1, HERC1, ENSG00000243403, SPG21, DIS3L, DIS3L-AS1, ENSG00000243404, ZWILCH, LETM1P1, CALML4, ENSG00000271232, NOX5, ENSG00000259496, TMEM202, CCDC33, UBL7, UBL7-DT,
LMAN1L, ENSG00000260892, ENSG00000279705, LINC01583, ENSG00000289703, ENSG00000237550, RPS17, ENSG00000284803, AC048382.1, AC103739.1, ENSG00000272298, RPL26P5, ENSG00000280048, FAM149B1P1, LOC124903587, ALDH1A3-AS1, MIR3176, MCRIP2, Z97653.1, LMF1, PERCC1, MAPK8IP3, MAPK8IP3-AS1, SNORD60, SNHG19,
ENSG00000281010, TRAF7, PRSS33, LOC124900372, ENSG00000279031, NMRAL1, CDIP1, ANKS3, ZNF500, TMEM186, LITAFD, AC007220.2, PRM3, LOC124900380, LITAF, AC130650.2, ARL6IP1, ENSG00000260342, SYT17, ACSM1, DNAH3, CRYM, ENSG00000290675, PDZD9, VWA3A,
SLC5A11, AC016597.2, SLC7A5P1, ENSG00000288632, RN7SKP127, ORAI3, STX4, TGFB1I1, ENSG00000180663, ENSG00000214581, ENSG00000287163, HDIP1, LOC105371240, ENSG00000205414, LINC00919, LINC02180, AC007336.1, OGFOD1, NUP93-DT, AC012181.1, AC012181.2, DRC7, CNGB1, LOC105371296, ENSG00000260068,
PHAF1, ZDHHC1, RIPOR1, AC027682.6, LCAT, ESRP2, AC009137.1, ENSG00000271129, AC026474.1, ZNF23, PKD1L3, DHODH, HPR, ENSG00000261227, AC025287.2, AC092134.3, AC079414.3, CENPN, ENSG00000286221, GCSH, ENSG00000260643, ENSG00000284512, AC099524.1, RN7SL134P, MLYCD,
AC018695.8, AC135012.1, ENSG00000280419, MIR5189, AC135782.3, RPH3AL-AS1, ENSG00000263017, ENSG00000275997, SMYD4, HIC1, ENSG00000279562, RN7SL33P, ENSG00000279432, OR1G1, ENSG00000262692, NEURL4, ENSG00000224647, MPDU1, MPDU1-AS1, AC005291.1, MYH4, ZNF18, ENSG00000289910, RPL21P122, AC005303.1,
MGC12916, LOC105371559, ENSG00000267227, SNORD49A, SNORD65, AC055811.3, ENSG00000273948, ENSG00000274836, RPL7AP65, YWHAEP2, AC107982.2, SPECC1-DT, AC004702.1, ENSG00000291198, VN1R71P, LGALS9, SNORD4B, SNORD42A, NEK8, ENSG00000264066, MIR451B, MIR144, MIR4732, MIR451A, ENSG00000263781,
TAOK1, ENSG00000263370, AC104984.3, RNU6-990P, RNA5SP437, ENSG00000265293, AC005899.3, ENSG00000263749, CCL13, AC022916.4, ENSG00000266981, 7SK, ENSG00000278638, AC243654.1, ENSG00000275839, YWHAEP7, ENSG00000265460, TOP2A, KRTAP2-1, KRTAP2-3, KRTAP4-3, KRTAP9-6, KRT16, KRT42P, KAT2A,
HSD17B1, AC100793.4, VPS25, PSME3, AOC4P, TMEM106A, AC103703.1, ENSG00000263503, AC036222.1, MIR6165, AC027801.4, TOB1, TOB1-AS1, NME1-NME2, NME1, RN7SKP14, LOC100418888, DGKE, MSI2-AS1, TRIM37, LOC124904039, HEATR6, ENSG00000267678, RN7SL448P, AC005746.3,
NACA2, AC005828.3, POLG2, CEP95, ENSG00000271779, ENSG00000265982, ENSG00000264057, AMZ2P1, AC137735.2, RNA5SP448, CD300LD-AS1, CD300E, MRPS7, GGA3, AC011933.4, CASKIN2, TSEN54, AC111182.1, MIR4316, ENSG00000279600, C1QTNF1, BAIAP2, MIR4740, AC139530.3, ENSG00000278876,
CYBC1, AC132938.6, CLUL1, ENSG00000264189, MYL12-AS1, TOMM20P3, RNU2-27P, AP001099.1, AP002414.5, ENSG00000267199, SPIRE1, ENSG00000267656, AC006557.3, LINC01444, BNIP3P3, ENSG00000265758, MIR302F, TTR, DSG2-AS1, KLHL14, MIR3975, TPGS2, KIAA1328, ENSG00000267088, SYT4,
SIGLEC15, ENSG00000287673, ADAD1P2, ELAC1, ENSG00000267699, LINC01919, ENSG00000264350, AC027097.2, RNU6-742P, ENSG00000252284, ZNF532, PIGN, AC022726.1, KDSR, CBLN2, LINC02864, ENSG00000276397, AC027575.2, RPL26P35, AC091027.3, ENSG00000267409, AC114341.2, PALM, APC2, ENSG00000279653,
AC092068.3, ZNF554, AC007292.3, AC011498.1, CCL25, OR7E19P, C3P1, ENSG00000278643, AC011472.4, EPOR, ENSG00000214189, ENSG00000290812, RPS29P23, ZNF709, ENSG00000269755, ZNF791, ZNF490, AC018761.2, FARSA, CALR, NACC1, AC005546.1, RN7SL619P, MIR23A, MIR1199,
C19orf67, ENSG00000266913, DDX39A, AC005785.1, ENSG00000288618, ENSG00000291059, GTPBP3, RPL21P130, ENSG00000279300, COMP, NR2C2AP, ENSG00000271499, ENSG00000268070, ZNF90, ZNF737, ENSG00000289297, ZNF431, ZNF738, ZNF43, ENSG00000269504, AC073539.3, ENSG00000269458, LINC01859, ENSG00000275201, AC005616.1,
RNA5SP470, ENSG00000267014, UQCRFS1, UQCRFS1-DT, POP4, ENSG00000267557, CEBPA, CEBPA-DT, ENSG00000271049, AC002511.1, LINC00665, ZFP30, SPINT2, AC005393.1, DYRK1B, AC005392.3, XRCC1, IRGC, AC006213.4, ZNF224, ZNF226, AC138470.2, CLPTM1, AC011481.1, PPP1R13L,
POLR1G, DMWD, ENSG00000269151, HNRNPMP2, ARHGAP35, BSPH1, MAMSTR, RASIP1, ZNF432, ZNF841, SEPTIN7P8, TMC4, ENSG00000237323, KIR2DS4, ZNF444, ENSG00000213014, ZNF543, AC003682.1, ZNF586, ENSG00000288830, RNU6-649P, ENSG00000232835, ENSG00000232044, RSAD2, ENSG00000289191,
ASAP2, KLF11, PDIA6, KCNF1, RNA5SP85, SDC1, APOB, ENSG00000229593, EFR3B, MAPRE3, AGBL5, TRIM54, SPDYA, AC097724.1, MIR558, RPL21P36, FEZ2, ARL14EPP1, ENSG00000289545, ENSG00000271443, GALM, VDAC1P13, RPS13P3, OXER1, PIGF,
MSH6, MIR3682, ENSG00000289627, ENSG00000270569, ENSG00000212978, DEMA1, B3GNT2, AC009501.3, PELI1, AC007880.1, LINC02576, ANTXR1, LOC100421347, DUSP11, WDR54, ENSG00000159239, C2orf81, RTKN, ENSG00000200488, LRRTM4, ENSG00000246575, USP39, C2orf68, SFTPB, LOC124900517,
ENSG00000288734, ENSG00000290104, ENSG00000232747, ENSG00000259848, STARD7, ANKRD39, ENSG00000235734, INPP4A, MAP4K4, ENSG00000234177, LINC01159, MRPS9-AS2, AC012360.2, ENSG00000235522, AC108868.2, ENSG00000225328, MTLN, AC114776.1, BCL2L11, MIR4435-2, NDUFB4P6, ENSG00000236555, TTL, ENSG00000234997, AC016745.2,
LIMS2, LINC01856, MED15P9, AC073869.3, ENSG00000288031, NCKAP5-AS2, CXCR4, ENSG00000238065, MTCO2P5, LOC124906080, ZEB2-AS1, ENSG00000275372, ENSG00000232606, ENSG00000287115, ENSG00000226338, LOC107985953, LINC01876, ENSG00000289488, WDSUB1, SLC4A10, ENSG00000230918, SSB, MYO3B, ENSG00000288958, ENSG00000278924,
RNU6-763P, RPS15AP14, ENSG00000289349, LINC01117, ENSG00000226564, PPP1R1C, FAM171B, MIR1245A, MIR1245B, AC133106.1, ENSG00000213110, MYO1B, SATB2-AS1, ENSG00000289026, ENSG00000227946, ENSG00000279220, SAILR, PTH2R, ATIC, AC021016.2, CATIP, CYP27A1, WNT6, AC019211.1, TMEM256P2,
ENSG00000234193, MFF, MFF-DT, RN7SKP283, ENSG00000290097, RNU6-107P, SAG, DGKD, AC097713.3, AC023787.1, NDUFA10, SRXN1, RAD21L1, NSFL1C, AL031670.1, TMEM230, GPCPD1, TRMT6, MCM8, ENSG00000286235, CRLS1, AL118505.1, ENSG00000233402, ENSG00000228482, ENSG00000228438,
ENSG00000224961, AIMP1P1, ENSG00000232241, AL049646.3, ZNF133, AL031673.1, ID1, ENSG00000289875, RNU1-94P, ENSG00000175730, CHMP4B, ZNF341-AS1, GSS, CTNNBL1, AL391095.3, LOC102724950, AL133419.1, AL009050.1, TTPAL, ENSG00000283440, DBNDD2, ZNF334, AL031666.3, ENSG00000289329, ENSG00000287335,
LINC01273, PTPN1, ENSG00000231302, BCAS4, ZFP64, MIR4756, PMEPA1, MIR298, AL132655.2, MIR296, AL132655.1, ENSG00000228340, ENSG00000289236, AL354836.1, RNU6-113P, ENSG00000234340, MIR155, CYYR1-AS1, KRTAP20-1, OLIG1, DNAJC28, ENSG00000159216, CHAF1B, TTC3, PIGP,
DSCR8, ENSG00000238141, ENSG00000228318, MIR6814, ENSG00000289546, ENSG00000230061, KRTAP10-11, AL133492.1, AP001469.3, AC007666.2, AC016026.2, ARL2BPP10, UFD1, CDC45, SEPTIN5, COMT, MIR185, DGCR6L, AC007663.3, ZNF74, KLHL22, MIR649, TUBA3GP, ENSG00000289564, ENSG00000226420,
VPREB3, CHCHD10, ENSG00000215464, RPS3AP55, AL008638.6, MIR3199-1, ENSG00000276150, MIR3199-2, AP1B1, AC005529.1, ZMAT5, UQCR10, AC004882.3, MORC2-AS1, LIMK2, AL096701.3, ENSG00000285404, RFPL2, AL008635.1, SSTR3, TRIOBP, AL022322.2, APOBEC3B-AS1, ATF4, RNU6-495P,
POLR3H, ENSG00000279642, NUP50, CDPF1, ENSG00000289858, ENSG00000232897, MOV10L1, SSUH2, ENSG00000291007, PRRT3, BRK1, GHRL, AC090946.1, RFTN1, AC010139.1, RNU6-788P, RNA5SP125, TOP2B, MIR4442, ENSG00000238225, ENSG00000213872, LOC124900559, DLEC1, OXSR1, ENSG00000215034,
SNORA6, AC092058.1, LOC105377043, CCDC13-AS1, TGM4, FYCO1, UQCRC2P1, KIF9, UQCRC1, USP19, RBM6, ZMYND10, ENSG00000240959, ITIH4-AS1, RFT1, CACNA2D3, AC092059.1, ENSG00000240708, ENSG00000272146, SNRPB2P1, LOC124906379, LINC00870, RNA5SP136, RNU6-557P, MIR3923,
TMEM183AP5, LINC02025, LINC00971, RNU6-1129P, ENSG00000189002, TFG, RPS18P5, ENSG00000244652, AC079382.2, ENSG00000242759, BBX, RNU6-1236P, CD96, TAGLN3, ENSG00000239453, RNU6-230P, MIR5092, PLXNA1, AC112484.3, ENSG00000290242, COPG1, COPB2, COPB2-DT, HLTF, HLTF-AS1,
TM4SF18, TSC22D2, P2RY14, AC104831.1, KCNAB1-AS2, KCNAB1-AS1, ENSG00000240033, AC073288.2, ENSG00000226779, AC117465.1, LOC124900560, ENSG00000241473, ATP11B, ENSG00000240063, THPO, ENSG00000289500, RTP1, AC022498.1, ENSG00000232610, AC046143.2, RNF168, RPL35A, ENSG00000250238, RAB28, ENSG00000199420,
PACRGL, RPL31P25, ENSG00000248343, ENSG00000250038, MIR4275, ENSG00000251182, AC104071.1, ENSG00000248685, LOC651644, AC107398.2, OCIAD2, RPS26P24, LOC105377261, TMPRSS11F, UGT2B17, ENSG00000248635, SULT1B1, UTP3, UMLILO, INKILN, PPBP, ENSG00000288796, RNU2-16P, FTLP9, HMGB1P44,
ENSG00000289480, RPL7AP26, AC073840.1, HELQ, MRPS18C, KLHL8, ENSG00000249262, ABCG2, PIGY-DT, RNA5SP164, SLC39A8, ENSG00000248161, CXXC4, HADH, CFI, ENSG00000285330, ARLN, LOC124900187, AC093821.1, PPIAP76, ENSG00000289869, ENSG00000289243, ENSG00000250698, ELMOD2, NOAZFP,
AC105343.2, ENSG00000250350, YWHAEP4, TDO2, AC106872.9, ENSG00000250725, GALNT7-DT, SCRG1, ENSG00000288025, AC093849.3, ENSG00000289520, AC079226.2, LOC124900589, SNX25, ENSG00000250620, AC106799.1, LOC105374642, TRIO, OTULINL, ENSG00000272057, ENSG00000250247, LOC124900197, ENSG00000243538, PURPL, RNU6-909P,
LINC02160, ENSG00000242292, PAIP1, ENSG00000271455, ENSG00000270830, ENSG00000279470, ITGA2, AC034238.3, SLC38A9, GNL3LP1, CENPK, ENSG00000251648, CD180, LOC101928819, SLC30A5, MRPS27, RNU7-196P, NSA2, GFM2, ENSG00000242198, RNU4-11P, RN7SKP34, AC020930.1, AC099554.1, RPS18P7,
AC114980.1, FABP5P5, AC008883.1, ENSG00000251187, HMGB3P16, YTHDC2, RN7SKP89, TUBAP15, AC008669.1, ZNF608, TH2LCRR, ENSG00000248245, NPY6R, MYOT, SNORD63, RNU6-572P, PCDHA8, PCDHGA5, PCDHGB4, PRELID2, PPP2R2B-IT1, SLC26A2, CDX1, SGCD, TIMD4,
CLINT1, RNU6-209P, NKX2-5, ENSG00000249031, CPLX2, ENSG00000289731, F12, PHYKPL, AC136628.1, ENSG00000250900, AL357054.4, AL031963.1, TUBB2A, TFB2MP1, AL136361.1, MIR5689HG, LINC02522, ENSG00000145979, ENSG00000289257, JARID2-AS1, MYLIP, GMPR, KIF13A, ENSG00000227803, MTCO2P33,
SLC17A3, H2AC4, H4C8, VN1R11P, ZNF165, NKAPL, ZSCAN26, ENSG00000276302, ENSG00000286819, Z98745.2, COX8CP1, OR2U2P, OR2I1, HLA-V, ATAT1, SNORA38, ENSG00000291302, RNU6-603P, HLA-DQB1, TAP1, PSMB9, ENSG00000271362, ENSG00000272374, DINOL, AL136304.1,
AL359813.2, ENSG00000272442, LOC100420052, ENSG00000261080, KLHL31, RPL9P18, SLC25A6P6, SMAP1, AL136164.1, ENSG00000251360, ENSG00000239626, OOEP, ENSG00000279790, RNU1-34P, MYO6, LINC01526, PKMP3, SNORD50B, ENSG00000216324, LOC124901358, ENSG00000218730, ENSG00000252249, ENSG00000213177, CRYBG1, RTN4IP1,
QRSL1, RPS24P12, AFG1L, Z95118.2, RNY3P11, RPF2, LINC02527, MARCKS, HDAC2, PLN, AL137009.1, ENSG00000285941, ECHDC1, AL356124.2, LAMA2, ENSG00000220378, AL596188.1, COX5BP2, LOC124901409, ENSG00000230533, NHSL1, ENSG00000288714, ENSG00000278206, PHACTR2, PHACTR2-AS1,
TAB2, LATS1, LOC645967, CCDC170, ENSG00000217372, SCAF8, AL357832.1, LINC02529, SOD2, WTAP, AL137005.1, CEP43, FRMD1, LOC101929460, AL136129.1, GPER1, INTS1, MIR4655, LFNG, ENSG00000283991, UMAD1, ENSG00000283549, MIR1183, ENSG00000288962, HOXA2,
HOXA-AS3, HOXA10, HOXA10-HOXA9, AC004549.1, ENSG00000288973, AC007036.3, LOC107986782, AC018637.1, LOC124901616, ELMO1-AS1, TRGV7, ENSG00000106540, ENSG00000259826, GLI3, RNA5SP230, FASTKD4, IGFBP3, PKD1L1-AS1, ENSG00000228173, LOC643348, AC095038.5, LOC100421386, ZNF727, ENSG00000285544, ZNF679,
ENSG00000229064, ENSG00000289015, ENSG00000225209, GTF2IP1, RHBDD2, ENSG00000230882, POMZP3, FGL2, AC005008.2, ENSG00000213530, ENSG00000228711, RPL7P30, ENSG00000233073, FAM237B, AKAP9, CALCR, RN7SL252P, ZKSCAN5, ZSCAN25, OR2AE1, ENSG00000274272, SLC12A9, SLC12A9-AS1, SLC26A5, ENSG00000270764,
AC004917.1, ENSG00000227968, AC073326.1, TES, TSPAN12, SPAM1, MIR129-1, ENSG00000230626, CHCHD3, AC083870.1, RNU6-223P, TMEM213, RNU6-911P, ENSG00000244292, ENSG00000290670, TRBV23-1, TRBC2, ENSG00000274127, EZH2, RNY4, KRABD3, AC010973.2, WDR86, WDR86-AS1, GALNTL5,
AC074257.1, ENSG00000225416, LOC124900247, RN7SL845P, ENSG00000289248, AC129915.3, AC245164.2, ENSG00000270966, PPP1R3B, PRSS51, LOC101929269, AF131215.4, FAM86B2, RNU6-397P, ENSG00000277466, LINC02153, DMTN, ENSG00000254272, AC011726.3, AC090150.2, AC068931.1, AC087623.2, PLEKHA2, AC108863.2, LOC105379388,
POLB, LOC124901942, RPL10AP2, AC064807.2, RB1CC1, ENSG00000288818, ENSG00000244159, ENSG00000253840, PENK, PENK-AS1, NSMAF, TOX-DT, TOX, ENSG00000253555, ARMC1, LINC03020, AC111149.1, LINC01109, AC016240.1, LINC01607, ENSG00000254151, ENSG00000280193, PSMC2P2, RMDN1, LOC105375635,
SLC26A7, AF181450.1, LAPTM4B, RPL19P14, COX6C, AC105328.1, RNU4-83P, MTCO2P4, AP000428.2, AP000428.1, TRMT10BP1, LOC101927413, COLEC10, LOC101927513, MTBP, MRPL13, SNTB1-AS2, AC108136.1, LINC02964, LOC105375750, LINC02912, MIR1207, ENSG00000229140, TMEM71, ENSG00000289906,
RNU1-35P, AC011676.4, LINC01300, MINCR, PUF60, HSF1, BOP1, RPL8, MIR6850, RFX3, ENSG00000231967, ERMP1, AL583805.2, AL360089.1, PLIN2, ACER2, ENSG00000231909, RNA5SP280, ENSG00000233278, CCIN, RNU4-53P, RNF38, ENSG00000223716, BX005214.1, LINC01506,
ENSG00000236998, ENSG00000288771, CYP1D1P, GCNT1, PCA3, AL162726.4, HNRNPK, C9orf153, ENSG00000223012, TUT7, AL353613.1, GAS1RR, LINC02893, LOC112268032, RPS10P3, ENSG00000278382, MTND4P15, MTCO3P29, MTND3P23, MTND4LP7, ZNF484, ALOX15P2, RNU6-669P, MIR2278, AL161729.1,
RNU2-46P, TBC1D2, ENSG00000229338, ENSG00000235901, RNA5SP291, RPS15AP27, MIR3927, TXNDC8, RNU6-1039P, ZFP37, PRPF4, CDC26, ENSG00000227482, TUBB4BP6, FBXW2, B3GALT9, TTLL11, LOC613206, WDR38, GAPVD1, RNU6-1020P, AL356309.2, AL356309.1, AL162586.2, BBLN,
LRRC8A, KYAT1, LOC124900275, GPR107, ENSG00000289226, EXOSC2, QRFP, MED27, SETX, SARDH, AL669970.3, PPP1R26-AS1, AL592301.1, SNORA17B, ENSG00000273066, ENSG00000272679, MAN1B1, MAN1B1-DT, PNPLA7, MT-TF, MT-RNR1, BX842570.1, STS, FAM9A, ENSG00000215319,
ENSG00000291314, MSL3, TLR7, ASB9, NHS, SCML1, ENSG00000201592, ENSG00000201882, ENSG00000289084, SNRPEP9, POLA1, ENSG00000236683, RNA5SP501, CYBB, ENSG00000289570, RPS2P55, USP9X, KRABD4, RGN, RNU12-2P, EBP, ENSG00000286268, ENSG00000279155, MIR6857, ENSG00000276929,
ENSG00000232765, LOC100421746, LOC100288853, BMI1P1, LOC107985688, RLIM, PBDC1, MIR384, ATP7A, ENSG00000248503, ENSG00000276892, ARMCX2, LOC100420247, TCEAL4, SERPINA7, TSC22D3, ENSG00000238066, UBE2V1P16, RNU6-122P, ENSG00000225689, ENSG00000235813, AL136169.1, MIR514B, EOLA1-DT, HAUS7,
ARHGAP4, SLC10A3, SMIM9, ENSG00000229745, CDC27P2, DDX3Y, TMSB4Y, ENSG00000290853, NOC2L, UBE2J2, MXRA8, AL691432.2, CDK11B, FO704657.1, ACTRT2, AJAP1, PLEKHG5, LZIC, NMNAT1, AL357140.2, ENSG00000202415, RNU6-828P, EXOSC10, ENSG00000230337, C1orf167-AS1,
PLOD1, PRDM2, ENSG00000235829, AL031293.1, TMEM51, RSC1A1, ENSG00000224321, AL137802.1, ENSG00000186301, CROCCP2, MRTO4, EMC1, RNF186-AS1, RNF186, PLA2G2E, PLA2G2A, AL139254.1, RNU7-200P, ALPL, ENSG00000279625, MIR6127, C1QA, ENSG00000289692, LACTBL1, ZNF436,
MDS2, ELOA, IFNLR1, LINC02800, ENSG00000288982, EXTL1, PDIK1L, CEP85, ENSG00000214973, STX12, AL020997.2, RPA2, ENSG00000214812, ENSG00000289576, PTAFR, SNORA73A, ENSG00000237934, MATN1-AS1, RN7SL371P, SNRNP40, ZCCHC17, PTP4A2, LOC128031832, AL049795.2, CCDC28B,
NHSL3, TRIM62, ZNF362, TMEM35B, ENSG00000284773, NCDN, KIAA0319L, TFAP2E-AS1, AGO1, LOC100128093, MANEAL, MYCL-AS1, ERMAP, ENSG00000236200, DMAP1, RNA5SP47, PPIAP36, NASP, ENSG00000289407, POMGNT1, LINC01398, ENSG00000290466, AL592182.1, AL050343.2, RPL9P12,
ENSG00000226147, FAM151A, AL592431.2, MIR4711, RNU6-809P, IL12RB2, HNRNPCP9, RPE65, DEPDC1, RN7SL242P, SRSF11, ENSG00000223479, LHX8, MSH4, RNU7-8P, ZZZ3, RNA5SP22, ENSG00000233333, SELENOF, ENSG00000267561, ENSG00000229052, RPL21P26, RNU1-130P, TRMT13, SASS6,
ENSG00000225938, AC099567.1, AC095032.2, ENSG00000230932, AL355306.2, SARS1, RBM15-AS1, LAMTOR5, MIR4256, ST7L, BCL2L15, HIPK1, LOC101928952, LINC02868, MIR942, TRIM45, ENSG00000226443, ADAM30, AC244453.2, AC246680.1, ENSG00000234571, GPHRA, GJA5, LOC101927468, RNU2-17P,
C1orf54, ENSG00000289062, SPRR1B, S100A16, MIR8083, ENSG00000287064, THBS3, ENSG00000203761, SEMA4A, NAXE, CRABP2, OR6K3, OR10J2P, AL121987.1, SDHC, UHMK1, RGS4, RPS3AP10, FMO9P, POU2F1, DPT, AL135926.2, AL162399.1, ZBTB37, GAS5,
ENSG00000289432, RPSAP16, ENSG00000270711, AL358393.1, ENSG00000228918, LINC01686, ENSG00000271269, NPL, ENSG00000290066, ENSG00000288562, BRINP3, BRINP3-DT, ENSG00000227240, ENSG00000235748, ENSG00000237861, NEK7, RNU6-609P, ELF3, ENSG00000234678, RNU6-89P, SYT2, TMEM183A, AL512306.3, RBBP5, BLACAT1,
ENSG00000236942, FCMR, C1orf116, CR1L, CD46P1, ENSG00000203709, CD34, C1orf74, FDPSP8, NEK2-DT, SPATA45, FLVCR1, FLVCR1-DT, ENSG00000232809, RPLP0P5, MIA3, RNU6-1008P, CNIH4, ENSG00000270287, ENSG00000287627, C1orf35, AL353593.3, RNA5SP18, RN7SKP276, ENSG00000225984,
CAPN9, RNA5SP79, C1orf198, AL713868.1, LINC02971, ENSG00000235674, LOC105373223, CHRM3, AL358176.1, AL359764.2, AKT3, ENSG00000289439, CATSPERE, OR2G3, OR14A2, ENSG00000276520, LYPD8, IDI1, AL355597.1, LINC02669, ENSG00000229672, LOC107984195, AC022535.2, AKR1C8, RPL26P28,
IL15RA, USP6NL-AS1, ENSG00000289920, CDC123, AL512770.1, PHYH, ENSG00000232739, MALRD1-AS1, MIR4675, PIP4K2A, RNU6-413P, ACBD5, AL160291.1, ENSG00000230500, ZEB1-AS1, RN7SL825P, LINC00838, ENSG00000223470, ENSG00000225355, ENSG00000272319, BMS1, RNU6ATAC11P, RNU7-193P, ENSG00000228426, ENSG00000237590,
DEPP1, OR13A1, LOC102724323, MSMB, ARHGAP22, LRRC18, MIR4294, C10orf71, ENSG00000236208, PRKG1, AL355314.1, ENSG00000270541, AC016396.1, SIRT1, COL13A1, NODAL, ENSG00000230661, ENSG00000231366, AL513185.1, MIR4676, RNU6-833P, PLAU, LINC00856, ZCCHC24, TNPO1P1,
ENSG00000223993, LOC101929662, LOC124902473, ADIRF, ENSG00000286445, ENSG00000234192, PAPSS2, CPEB3, ENSG00000232709, HHEX, CYP2C8, SORBS1, AL136181.1, SLIT1-AS1, ARHGAP19, PGAM1, PYROXD2, BLOC1S2, FBXL15, TRIM8, CNNM2, LOC107984265, ENSG00000228261, CFAP58, SORCS1,
ENSG00000214067, DUSP5, RPS6P15, TECTB, TCF7L2, PLEKHS1, PRDX3, RGS10, C10orf120, OAT, AL731577.2, UROS, MGMT, ENSG00000283141, LRRC27, ENSG00000226900, MIR202HG, MIR202, SIRT3, AC136475.9, TMEM80, TSPAN4, TNNT3, IGF2, ASCL2,
ENSG00000290075, SNORA54, AC131971.1, OSBPL5, RRM1, TRIM21, ENSG00000291144, OR52K2, HBD, ENSG00000229988, ENSG00000290652, OR51B3P, OR51M1, HBE1, OR52H1, OR52L2P, SMPD1, ARFIP2, TIMM10B, ENSG00000283977, ENSG00000255390, OR2AG2, TUB, RPL27A, SNORA3A,
RPL23AP65, LINC02709, SBF2-AS1, ENSG00000254957, AC013762.1, AC021269.3, FAR1, RPL29P21, HPS5, AC103974.2, RNA5SP335, LOC100131557, LGR4, LGR4-AS1, PAX6, ENSG00000285283, ENSG00000278822, ENSG00000273908, ENSG00000276530, AL137224.1, ENSG00000255427, CD44, CD44-DT, SLC1A2-AS1, ENSG00000215380,
ENSG00000270588, ENSG00000255563, ENSG00000255109, HNRNPKP3, AC087521.4, PRDM11, ENSG00000254871, ENSG00000254879, OR4C4P, ENSG00000255338, OR4C11, OR5D13, OR8H3, OR5M3, ENSG00000284732, OR5G3, ENSG00000290749, OR5AK1P, APLNR, SSRP1, PRG2, ENSG00000254732, OR5BC1P, LOC100422398, MPEG1,
OR4D7P, PATL1-DT, TKFC, DDB1, AP003064.1, AHNAK, GNG3, SLC22A25, ENSG00000256847, AP001453.2, BAD, LINC02724, SLC22A12, ARL2, ARL2-SNX15, SAC3D1, FAUP4, EHBP1L1, ENSG00000289339, ENSG00000290026, AP001107.6, MRPL11, TOP6BL, RHOD, ALDH3B2,
GAL, AP003071.1, AP000487.2, SHANK2-AS1, PDE2A, AP003717.1, UCP2, AP001972.4, UVRAG, ENSG00000255507, AP000785.1, B3GNT6, MYO7A, CLNS1A, RSF1, AP006295.1, RNU6-1292P, TYR, NOX4, AP000786.1, FUT4, AMOTL1, CWC15, SRSF8, RPS6P17,
MMP7, MMP20-AS1, ENSG00000225678, CASP4LP, RNU6-277P, CWF19L2, RNU6-654P, AP001781.1, FDXACB1, ENSG00000258529, ENSG00000255286, LINC02762, TTC12, TTC12-DT, CEP164, AP000892.1, AP001267.1, AP001267.4, TMEM25, TTC36-AS1, CBL, ENSG00000254590, OAF, SC5D, RNU6-592P,
SNORD14E, AP001970.1, OR10D3, OR8F1P, OR8G2P, OR8D1, OR8B6P, MSANTD2, MSANTD2-AS1, RNU4-86P, ENSG00000289398, ENSG00000289223, AP002856.2, AP003025.2, LOC100419058, AP000911.1, AC004765.1, ERC1, AC004803.1, WNT5B, CACNA2D4, AC005912.2, ENSG00000280202, NDUFA9, CD163L1,
ENSG00000290059, ENSG00000255581, ENSG00000256552, PHC1, KLRK1-AS1, MAGOHB, TAS2R13, WBP11, C12orf60, ARHGDIB, DERA, GYS2, AC087318.1, AC087235.2, LINC02955, LOC124902904, CAPRIN2, AC010198.1, ENSG00000270926, RPLP2P4, REDIC1, SLC2A13, LOC105369736, ENSG00000257687, AC012038.2,
SLC38A4, AC024257.5, RHEBL1, ENSG00000277672, ENSG00000257954, AQP5, RNU6-87P, RNU6-1273P, DAZAP2, BIN2, AC068987.2, TMDD1, NR4A1AS, OR7E47P, SPRYD3, ENSG00000258074, RARG, ESPL1, ENSG00000251151, MIR148B, OR10A7, OR6C71P, IKZF4, RPS26, AC034102.3,
ZC3H10, PAN2, SPRYD4, R3HDM2, LOC101927608, GIHCG, ENSG00000286402, TAFA2, LOC124903098, RASSF3, AC025262.4, LEMD3, LOC124902953, LINC02408, LINC02420, AC022511.1, ENSG00000241825, RNU7-4P, ENSG00000257289, AC020656.2, AC078922.1, AC092881.2, CNOT2, PRANCR, AC090116.1,
ZFC3H1, TBC1D15, PHLDA1, ZDHHC17, AC128707.1, MIR1252, PAWR, ENSG00000258073, LOC102724680, LOC100129589, ENSG00000258205, ENSG00000257912, AC010201.1, LINC00615, AC123512.1, AC025164.2, RNU6-1329P, ENSG00000256393, LOC105369908, ENSG00000257512, CRADD, RN7SKP263, ENSG00000236349, MIR5700, VEZT,
ENSG00000257666, SNRPF, SNRPF-DT, TMPO, TMPO-AS1, AC138360.1, RNU6-768P, RNU6-101P, LINC02401, AC084364.3, ENSG00000289387, ENSG00000257951, LINC01486, AC007570.1, KCTD10, ATP2A2, ENSG00000289311, OAS2, TPCN1, ENSG00000288863, TBX5, TBX5-AS1, ENSG00000276972, PEBP1, ENSG00000255714,
LOC124900328, RAB35, RAB35-AS1, PXN, AC069234.5, ENSG00000279001, MORN3, TMEM120B, AC069503.3, ENSG00000252192, AC068790.5, LINC00939, LINC02372, LOC105370061, ENSG00000279650, ENSG00000279128, SFSWAP, AC131009.2, RNU6-717P, IFT88, LOC105370103, LOC105370115, LINC00463, GPR12, ENSG00000218198,
RNU6-73P, RNU6-82P, LINC00426, ENSG00000225039, UBE2L5, AL353648.1, ENSG00000226968, CCDC169, CCDC169-SOHLH2, ENSG00000279025, STOML3, PROSER1, LOC105370169, ENSG00000288542, ENSG00000229473, ENSG00000231404, ENSG00000230731, GTF2F2, RNU2-6P, ENSG00000233456, KPNA3, AL136301.1, ENSG00000273541, GUCY1B2, RPL5P31,
ATP5PBP1, ENSG00000290856, RAC1P8, SQSTM1P1, ENSG00000225263, ENSG00000233460, BORA, MZT1, RNU4-10P, TBC1D4, LINC00561, AL139002.1, RNA5SP33, ENSG00000215418, BRK1P2, LINC00379, MIR17HG, MIR92A1, MIR20A, MIR18A, MIR19A, MIR19B1, ENSG00000282993, ENSG00000287635, DZIP1,
ENSG00000286334, ZIC5, PCCA, ENSG00000274605, NALCN, BIVM, RNA5SP38, MYO16, AL355810.1, AL355974.2, MIR8073, PCID2, ENSG00000229723, OR4K3, OR4K13, TTC5, AL356019.1, KLHL33, PTCD2P1, ENSG00000258810, AL161668.2, ENSG00000258557, TRDV2, TRDJ2, TRAJ5,
REM2, CDH24, LOC105370705, CPNE6, RNF31, PSME2, NFATC4, KHNYN, CBLN3, ENSG00000258648, COCH-AS1, HEATR5A-DT, ZFAND2AP2, ENSG00000290393, AL352984.1, EAPP, RNU7-93P, FOXA1, LOC100422334, ENSG00000286464, ENSG00000258998, ENSG00000258568, ENSG00000278009, DNAAF2, MIR6076,
RNU6-1291P, PTGER2, ENSG00000289424, AL163953.1, CGRRF1, L3HYPDH, ENSG00000258563, ENSG00000258964, ENSG00000234911, ENSG00000259160, VTI1B, ENSG00000258967, EXD2, ENSG00000258957, AL157996.2, SUSD6, AC004825.3, SNORD56B, LOC100420966, AC005225.1, ACOT2, ZNF410, AC005520.5, RN7SL530P, AC005479.1,
RPS6KL1, ACYP1, ZC2HC1C, ENSG00000259687, ENSG00000242951, AC008050.1, AF111169.4, ENSG00000288762, AC007686.5, NOXRED1, AC008056.3, SEL1L, AL358292.1, AL162171.3, ENSG00000275198, ENSG00000287663, ENSG00000268295, AL122023.1, RNU6-1258P, SERPINA1, SNHG10, RNU2-33P, PAPOLA, ENSG00000260806, RPL3P4

Transcription factor: CEBPB (CCAAT enhancer binding protein beta)
